microRNA set: preribosome (GO:0030684)
Species: Homo sapiens
Database: miEAA, GO Annotations indirect mature

microRNAs (108):
hsa-miR-1200, hsa-miR-128-3p, hsa-miR-1285-3p, hsa-miR-1288-5p, hsa-miR-1304-5p, hsa-miR-1976, hsa-miR-216a-3p, hsa-miR-216a-5p, hsa-miR-216b-5p, hsa-miR-221-5p, hsa-miR-24-3p, hsa-miR-2682-3p, hsa-miR-26b-5p, hsa-miR-3160-3p, hsa-miR-3163, hsa-miR-3187-5p, hsa-miR-320a-3p, hsa-miR-340-5p, hsa-miR-34a-5p, hsa-miR-3680-3p, hsa-miR-3681-3p, hsa-miR-3692-5p, hsa-miR-377-5p, hsa-miR-4263, hsa-miR-4279,
hsa-miR-4284, hsa-miR-4290, hsa-miR-4324, hsa-miR-4327, hsa-miR-4328, hsa-miR-4433a-3p, hsa-miR-4487, hsa-miR-4505, hsa-miR-450b-5p, hsa-miR-4521, hsa-miR-4537, hsa-miR-455-3p, hsa-miR-4683, hsa-miR-4722-3p, hsa-miR-4731-5p, hsa-miR-4768-3p, hsa-miR-4786-5p, hsa-miR-4793-3p, hsa-miR-4793-5p, hsa-miR-4794, hsa-miR-498-5p, hsa-miR-5008-5p, hsa-miR-500a-3p, hsa-miR-507, hsa-miR-508-5p,
hsa-miR-5089-5p, hsa-miR-5189-5p, hsa-miR-541-3p, hsa-miR-544b, hsa-miR-548ac, hsa-miR-548ae-3p, hsa-miR-548ah-3p, hsa-miR-548aj-3p, hsa-miR-548am-3p, hsa-miR-548aq-3p, hsa-miR-548bb-3p, hsa-miR-548d-3p, hsa-miR-548h-3p, hsa-miR-548j-3p, hsa-miR-548x-3p, hsa-miR-548z, hsa-miR-557, hsa-miR-558, hsa-miR-5582-3p, hsa-miR-5589-5p, hsa-miR-5693, hsa-miR-5694, hsa-miR-5787, hsa-miR-6086, hsa-miR-6089,
hsa-miR-612, hsa-miR-6134, hsa-miR-619-5p, hsa-miR-6499-3p, hsa-miR-6502-3p, hsa-miR-6504-3p, hsa-miR-6506-5p, hsa-miR-6512-3p, hsa-miR-6516-5p, hsa-miR-654-5p, hsa-miR-660-3p, hsa-miR-664a-5p, hsa-miR-6720-5p, hsa-miR-6721-5p, hsa-miR-6727-3p, hsa-miR-6747-3p, hsa-miR-6752-3p, hsa-miR-6765-5p, hsa-miR-6781-3p, hsa-miR-6787-3p, hsa-miR-6791-3p, hsa-miR-6829-3p, hsa-miR-6849-3p, hsa-miR-6860, hsa-miR-6888-5p,
hsa-miR-7113-3p, hsa-miR-7160-3p, hsa-miR-766-3p, hsa-miR-767-5p, hsa-miR-7703, hsa-miR-8064, hsa-miR-8073, hsa-miR-98-5p
